# SCH51866

Organism: Homo sapiens
Source: DGIdb

Targets (6):
- PDE9A (phosphodiesterase 9A): inhibitor; GuideToPharmacology
- PDE5A (phosphodiesterase 5A): inhibitor; GuideToPharmacology
- PDE1B (phosphodiesterase 1B): inhibitor; GuideToPharmacology
- PDE7B (phosphodiesterase 7B): inhibitor; GuideToPharmacology
- PDE1C (phosphodiesterase 1C): inhibitor; GuideToPharmacology
- PDE1A (phosphodiesterase 1A): inhibitor; GuideToPharmacology
